SKF-105942
Homo sapiens, Probes & Drugs

Targets (6):
- ACAD8 (acyl-CoA dehydrogenase family member 8): inhibitor; biochemical pActivity 5.85
- NQO1 (NAD(P)H quinone dehydrogenase 1): inhibitor; biochemical pActivity 5.83
- PIK3CD (phosphatidylinositol-4,5-bisphosphate 3-kinase catalytic subunit delta): inhibitor; biochemical pActivity 6.85
- AKT2 (AKT serine/threonine kinase 2): inhibitor; biochemical pActivity 5.61
- NQO2 (N-ribosyldihydronicotinamide:quinone dehydrogenase 2): inhibitor; biochemical pActivity 5.9
- IARS1 (isoleucyl-tRNA synthetase 1): inhibitor; biochemical pActivity 5.72
